Disease: congenital disorder of glycosylation Ia
Species: Danio rerio
Database: Alliance of Genome Resources disease annotations
Description: A congenital disorder of glycosylation I that is characterized by a severe encephalopathy with axial hypotonia, abnormal eye movement, pronounced psychomotor retardation, peripheral neuropathy, cerebellar hypoplasia, and retinitis pigmentosa and has material basis in homozygous or compound heterozygous mutation in the gene encoding phosphomannomutase-2 on chromosome 16p13.
Identifier: DOID:0080552
Synonyms: carbohydrate-deficient glycoprotein syndrome type 1A; carbohydrate-deficient glycoprotein syndrome type Ia; CDG1A; CDG Ia; CDGIa; congenital disorder of glycosylation 1a
Parent terms: is a congenital disorder of glycosylation type I; is a autosomal recessive disease
Evidence codes: IEA electronic annotation

Associated genes (6):
- igf1 (insulin like growth factor 1): marker via orthology, IEA based on IGF1 (Hsa)
- igf2a (insulin like growth factor 2a): marker via orthology, IEA based on IGF2 (Hsa)
- igf2b (insulin like growth factor 2b): marker via orthology, IEA based on IGF2 (Hsa)
- igfals (insulin like growth factor binding protein, acid labile subunit): marker via orthology, IEA based on IGFALS (Hsa)
- igfbp3 (insulin like growth factor binding protein 3): marker via orthology, IEA based on IGFBP3 (Hsa)
- pmm2 (phosphomannomutase 2): implicated via orthology, IEA based on PMM2 (Hsa), SEC53 (Sce)
